Gene set: Abnormal Sperm Physiology MP:0004543
Species: Mus musculus
Database: Enrichr library MGI Mammalian Phenotype Level 4 2024
Set type: genes associated with a phenotype
Resource: http://www.informatics.jax.org/

Genes (46):
- Taldo1 (transaldolase 1)
- Best1 (bestrophin 1)
- Foxi1 (forkhead box I1)
- Rpl39l (ribosomal protein L39-like)
- Prm2 (protamine 2)
- H1f7 (H1.7 linker histone)
- Septin12 (septin 12)
- Kcnu1 (potassium channel, subfamily U, member 1)
- Tas1r1 (taste receptor, type 1, member 1)
- Catsper1 (cation channel, sperm associated 1)
- Baz1a (bromodomain adjacent to zinc finger domain 1A)
- Tekt4 (tektin 4)
- Tpte (transmembrane phosphatase with tensin homology)
- Tdrd12 (tudor domain containing 12)
- Semg1 (semenogelin 1)
- Fshr (follicle stimulating hormone receptor)
- Lancl1 (LanC (bacterial lantibiotic synthetase component C)-like 1)
- Or4m1 (olfactory receptor family 4 subfamily M member 1)
- Nectin2 (nectin cell adhesion molecule 2)
- Atp2b4 (ATPase, Ca++ transporting, plasma membrane 4)
- Lhcgr (luteinizing hormone/choriogonadotropin receptor)
- B4galt1 (UDP-Gal:betaGlcNAc beta 1,4- galactosyltransferase, polypeptide 1)
- Ldhc (lactate dehydrogenase C)
- Ttll9 (tubulin tyrosine ligase-like family, member 9)
- Catsper3 (cation channel, sperm associated 3)
- Ppp1cc (protein phosphatase 1 catalytic subunit gamma)
- Dpy19l2 (dpy-19 like 2)
- Septin4 (septin 4)
- Enkur (enkurin, TRPC channel interacting protein)
- Aqp7 (aquaporin 7)
- Cs (citrate synthase)
- Dnah1 (dynein, axonemal, heavy chain 1)
- Pltp (phospholipid transfer protein)
- Pla2g3 (phospholipase A2, group III)
- Spam1 (sperm adhesion molecule 1)
- Gpx4 (glutathione peroxidase 4)
- Slc26a8 (solute carrier family 26, member 8)
- Plcd4 (phospholipase C, delta 4)
- Slc2a8 (solute carrier family 2, (facilitated glucose transporter), member 8)
- Atp1a4 (ATPase, Na+/K+ transporting, alpha 4 polypeptide)
- Ndufa13 (NADH:ubiquinone oxidoreductase subunit A13)
- Prss21 (serine protease 21)
- Crisp3 (cysteine-rich secretory protein 3)
- Lrp8 (low density lipoprotein receptor-related protein 8, apolipoprotein e receptor)
- Npc1 (NPC intracellular cholesterol transporter 1)
- Pcsk4 (proprotein convertase subtilisin/kexin type 4)
